Organism: Homo sapiens
Source: miEAA, GO Annotations indirect mature

microRNAs (42):
hsa-miR-374b-5p, hsa-miR-1303, hsa-miR-5680, hsa-miR-374a-5p, hsa-miR-6083, hsa-miR-4517, hsa-miR-556-5p, hsa-miR-7-5p, hsa-miR-369-3p, hsa-miR-8084, hsa-miR-4752, hsa-miR-4800-5p, hsa-miR-23a-3p, hsa-miR-5583-3p, hsa-miR-130a-5p, hsa-miR-320a-3p, hsa-miR-3159, hsa-miR-5571-3p, hsa-miR-877-3p, hsa-miR-760, hsa-miR-1250-3p, hsa-miR-106a-5p, hsa-miR-23c, hsa-miR-222-3p, hsa-miR-384,
hsa-miR-7975, hsa-miR-610, hsa-miR-615-3p, hsa-miR-26b-5p, hsa-miR-31-3p, hsa-miR-147b-3p, hsa-miR-5692b, hsa-miR-4289, hsa-miR-17-5p, hsa-miR-5692c, hsa-miR-6875-3p, hsa-miR-210-3p, hsa-miR-125b-5p, hsa-miR-6833-5p, hsa-miR-9-3p, hsa-miR-23b-3p, hsa-miR-3138

microRNA set: mitochondrial respiratory chain complex II, succinate dehydrogenase complex (ubiquinone) (GO:0005749)
